# protein O-linked glycosylation via fucose

Organism: Drosophila melanogaster
Source: Gene Ontology annotations
Aspect: biological process
Evidence codes: IDA direct assay; IEA electronic annotation; IMP mutant phenotype; ISS sequence or structural similarity

A glycoprotein biosynthetic process starting with the covalent linkage of a fucose via an alpha-glycosidic bond to the oxygen atom of a serine or threonine side chain in a protein, which can be further elongated with the sequential addition of sugar units resulting in the formation of a protein O-linked glycan. This modification typically occurs within specific motifs, such as EGF-like or thrombospondin type-1 repeats.

Genes annotated directly (4):
- fng (fringe): involved in, IDA PMID:10935626; IMP PMID:18725413
- FucT6 (alpha1,6-fucosyltransferase): involved in, IEA
- O-fut1 (O-fucosyltransferase 1): involved in, IMP PMID:12526814; IEA; ISS PMID:11524432
- O-fut2 (O-fucosyltransferase 2): involved in, IDA PMID:16464857; IEA

Identifier: GO:0036066
Parent terms: is a protein O-linked glycosylation
